DGIdb Drug Targets 2026
Organism: Homo sapiens
Source: Harmonizome
Sets of proteins targeted by drugs by data aggregation

MS4A1 (YTTRIUM Y 90 IBRITUMOMAB TIUXETAN)
F2RL1 (2-FUROYL-LIGRL[N[3H]PROPIONYL]-O-NH2)
CCR1, CCR5 (CCL4; chemokine (C-C motif) ligand 4. The protein encoded by this gene is a mitogen-inducible monokine and is one of the major HIV-suppressive factors produced by CD8+ T-cells. The encoded protein is secreted and has chemokinetic and inflammatory functions. [provided by RefSeq, Dec 2012] (NCBI Entrez Gene Database, 6351))
PDCD1 (ANTI-PD-1 MONOCLONAL ANTIBODY SYM021)
HRH2, HRH4, HRH3, HRH1 (ST-1006)
GRM2 (JNJ-42153605)
TLR8 (3M-002)
ECE2 (S136492)
CYP1A2, CYP2D6 (SDZ 205557)
ESR1, EGFR (COMPOUND 17B [PMID: 35286086])
GRM1 (COMPOUND 22 [PMID: 17276684])
LSS (COMPOUND 1 [GOTTELAND ET AL., 1997])
OXTR (L-367,773)
TBXAS1 (COMPOUND 10A [PMID: 1447738])
LTA4H (SC-22716)
HMGCR (COMPOUND 2T [PMID: 2296036])
CHRNG, CHRND, CHRNE, CHRNB1, CHRNA1, AR (ROCURONIUM BROMIDE)
CHRNG, CHRND, CHRNE, CHRNB1, CHRNA1, AR (ATRACURIUM BESYLATE)
HTR1A, HTR2A, CYP2C9, CYP2C19, CYP2D6 (FLIBANSERIN)
AHSA1, PIK3CD, PIK3CB, PIK3CG, PIK3CA, KCNH2 (NEMIRALISIB)
TSHR, ADRA1D, HTR1A, CYP2C9, CYP2C19, EHMT2 (URAPIDIL)
TRPM8, TRPV1, KAT2A, ALDH1A1, VDR, EHMT2 (NADA)
HTR1E, HTR1D, HTR1B, HTR1A, HRH1, HTR2A (9-OH-RISPERIDONE)
TAS2R10, ALDH1A1, CYP2C9, CYP2C19, CYP2D6, CYP3A4 (5-METHOXYPSORALEN)
ATP4A, ATP4B, STAT6, ABCB1, CYP2C19 (ESOMEPRAZOLE SODIUM)
PPARG, TRPM3, FFAR1, TRPC5, HSD17B10, CYP2C9 (ROSIGLITAZONE)
PIK3CD, PIK3CB, PIK3CG, PIK3CA (COMPOUND 5D [PMID: 31335136])
RMP24, CACNB1, CACNA2D1, CALCA, CACNA1C, KCNH2 (IBUTILIDE)
CYP2C9, CYP2C19, CYP1A2, CYP2D6, CYP3A4 (LANSOPRAZOLE SULFIDE)
NFKB2, RELA, CYP1B1, CYP1A1, NFKB1 (DIOSMETIN; A monomethoxyflavone that is the 4'-methyl ether derivative of luteolin. (Chemical Entities of Biological Interest Ontology, CHEBI_4630))
